ACTIN CYTOSKELETON
Homo sapiens, Enrichr library COMPARTMENTS Curated 2025

Set type: proteins located in a subcellular compartment
Resource: https://compartments.jensenlab.org/Search

Genes (403):
ABL1, ABL2, ABLIM1, ABLIM2, ABLIM3, ABRA, ACACA, ACKR2, ACTA1, ACTBL2, ACTC1, ACTG1, ACTL7B, ACTL8, ACTL9, ACTN1, ACTN2, ACTN3, ACTN4, ACTR10, ACTR1A, ACTR1B, ACTR2, ACTR3, ADAM17,
ADAM8, ADD1, ADD2, AFAP1, AHNAK, AIF1, AIF1L, AMOT, AMOTL2, AMPH, ANG, ANKRD23, ANLN, APBB3, ARC, ARHGAP21, ARHGAP32, ARHGAP33, ARHGAP6, ARPC1A, ARPC1B, ARPC2, ARPC3, ARPC4-TTLL3, ARPC5,
ARPC5L, ARSJ, ASAP1, ATP12A, AVIL, AXL, BARX2, BIN1, BIN2, BIN3, BPIFB4, CALD1, CAPN2, CAPZA1, CAPZA2, CAPZA3, CAPZB, CARMIL2, CASK, CATIP, CD274, CD2AP, CDC42BPA, CDC42BPB, CDC42EP3,
CDC42EP4, CENPQ, CFL2, CIB2, CLIC4, CLIC5, CNN1, CNN2, CNN3, COBL, CORIN, CORO1A, CORO1B, CORO1C, CORO2B, COTL1, CROCC, CTTNBP2NL, DAAM1, DAPK1, DBN1, DBNL, DCTN2, DCTN3, DCTN4,
DCTN5, DCTN6, DDR2, DENND2A, DGKH, DHX9, DIAPH1, DIAPH2, DIAPH3, DLC1, DMTN, DRC9, DST, DSTN, DYNLL2, EEF1A1, EFR3B, EPB41L2, EPHA3, ERC1, EZR, FAM107A, FBLIM1, FERMT3, FHDC1,
FILIP1, FILIP1L, FLII, FLNA, FLNB, FLT1, FOXA3, FSCN1, FSCN2, FSCN3, FYB1, FZR1, GAS2, GAS2L3, GAS7, GBP1, GFRAL, GJB6, GMFB, GMFG, GSN, GYS2, H1-0, HAP1, HAX1,
HIP1, HIP1R, HNRNPC, IFIT5, INF2, INTS6, IQGAP1, IQGAP2, KALRN, KANSL2, KIF9, KLHL14, KLHL17, KLHL2, KLHL20, KLHL27, KNCN, KNTC1, KPTN, LAD1, LANCL2, LASP1, LDB3, LIMA1, LIMCH1,
LIMD2, LLGL1, LLGL2, LMOD1, LMOD2, LMOD3, LOC112694756, LPP, LPXN, LSP1, LUZP1, MACF1, MAEA, MARCKS, MARK2, MICAL1, MICAL2, MISP, MLPH, MPP4, MPRIP, MSRA, MTPN, MTSS1, MTSS2,
MYADM, MYH1, MYH10, MYH11, MYH13, MYH14, MYH15, MYH2, MYH3, MYH4, MYH6, MYH7, MYH7B, MYH8, MYH9, MYL1, MYL11, MYL12B, MYL3, MYL4, MYL5, MYL6, MYL6B, MYL9, MYLK,
MYO15A, MYO18A, MYO18B, MYO19, MYO1A, MYO1B, MYO1D, MYO1E, MYO1F, MYO1G, MYO1H, MYO5A, MYO5B, MYO5C, MYO6, MYO7A, MYO7B, MYO9A, MYO9B, MYOT, MYOZ1, MYOZ2, MYOZ3, MYRIP, NCAPG,
NCOA5, NDC1, NEB, NEBL, NEURL1B, NEXN, NHERF1, NPFFR2, NPM3, NTN1, ONECUT2, OPHN1, PALLD, PARVA, PARVB, PARVG, PAWR, PCDHA4, PDCD6IP, PDLIM1, PDLIM2, PDLIM3, PDLIM4, PDLIM5, PDLIM7,
PEAK1, PEAK3, PGM5, PHLDB2, PIEZO1, PIEZO2, PKD2L1, PKN1, PLEC, PLEKHH2, PLS1, PLS3, POF1B, POTEE, POTEF, POTEI, POTEJ, POU6F1, PPP1R12A, PPP1R9A, PPP1R9B, PRICKLE4, PSTPIP1, PSTPIP2, PTK2,
PVALEF, PXDN, RARA, RCSD1, RDX, RFLNA, RFLNB, RGS22, RHOQ, RIGI, RND1, RTKN, SAMD14, SCIN, SCNN1D, SEPTIN11, SEPTIN12, SEPTIN2, SEPTIN7, SEPTIN9, SH3PXD2A, SH3PXD2B, SHLD2, SHROOM1, SHROOM3,
SHROOM4, SIPA1L1, SIPA1L3, SLC25A23, SLC2A1, SMTN, SNCA, SORBS1, SORBS2, SPATA13, SPECC1L, SPPL2B, SPRY2, SPTA1, SPTAN1, SPTB, SPTBN1, SPTBN2, SPTBN4, SPTBN5, SRCIN1, STK38L, STOML2, SVIL, SWAP70,
SYNPO, SYNPO2, SYNPO2L, TAF5, TAGLN2, TAGLN3, TAX1BP3, TLN2, TM4SF19, TMC2, TMEM63B, TMOD1, TMOD2, TMOD3, TMOD4, TNNC2, TNNI1, TNNI2, TNNI3, TNNT1, TNNT2, TNNT3, TOPBP1, TOX4, TPM1,
TPM2, TPM3, TPM4, TRIOBP, TRIP6, TRMT10A, TRPV4, TSPAN5, TTC17, TTR, TWF1, TWF2, UNC13D, USH1G, VASP, VCAM1, VCL, VIL1, VILL, VPS72, WAS, WASF1, WASF2, WASL, WDR1,
WIPF1, ZNF74, ZYX
